Gene set: abnormality of the palpebral fissures
Species: Homo sapiens
Database: Harmonizome dataset HPO Gene-Disease Associations
Description: An anomaly of the space between the medial and lateral canthi of the two open eyelids. (Human Phenotype Ontology, HP_0008050)
Link: http://compbio.charite.de/hpoweb/showterm?id=HP:0008050
Set type: phenotype
Association: gene-phenotype associations by mapping disease genes to disease phenotypes
Measurement: association by data aggregation

Genes (346):
A2ML1, ABAT, ABCC9, ABCD3, ACSL4, ACTB, ACTG1, ADAMTS2, ADAMTSL2, ADNP, AHDC1, AKT1, ALX4, AMMECR1, ANK1, ANKRD11, AP1S1, AP3B1, AP4E1, ARID1B, ARL6, ARVCF, ASCL1, ASPH, ASXL1,
ATP6V0A2, ATP7A, ATR, ATRIP, ATRX, B3GAT3, B3GLCT, BAZ1B, BBIP1, BBS1, BBS10, BBS12, BBS2, BBS4, BBS5, BBS7, BBS9, BCOR, BCR, BDNF, BMP1, BMP2, BMP4, BRAF, BRCA2,
BRIP1, BUB1, BUB1B, BUB3, C12orf57, C2CD3, CCDC22, CD96, CEP152, CEP290, CEP57, CHD7, CHL1, CHN1, CHRNA1, CHRNA7, CHRND, CHRNG, CHST14, CLIP2, CLP1, CNTN4, COL11A1, COL11A2, COL7A1,
COLEC11, COMT, CPAP, CRBN, CREBBP, CRKL, CTNND2, CUL4B, DCHS1, DHCR24, DHCR7, DHODH, DLG3, DNMT3A, DOK7, DPM1, DSE, DYNC1H1, EBP, EDN3, EFEMP2, EFNB1, EFTUD2, EHMT1, EIF2AK3,
ELN, ERCC1, ERCC4, ERCC6, ERF, ESCO2, EZH2, FAM111A, FAM20C, FANCA, FANCB, FANCC, FANCD2, FANCE, FANCF, FANCG, FANCI, FANCL, FANCM, FAT4, FBN1, FBXL4, FGD1, FGF10, FGF3,
FGFR1, FGFR2, FGFR3, FIG4, FLII, FLNA, FNBP4, FOXG1, FOXL2, FRAS1, FREM1, FREM2, GATA1, GDNF, GJA1, GLI3, GP1BB, GPC3, GPC4, GPC6, GRIP1, GSC, GTF2I, GTF2IRD1, HBA1,
HBA2, HBB, HDAC4, HHAT, HIRA, HRAS, HSD17B4, HSPG2, IFT27, IGBP1, IL1RAPL1, IRF6, JAG1, KANSL1, KAT6B, KCNE5, KCNJ2, KCTD1, KDM5C, KDM6A, KIF11, KIF7, KIFBP, KMT2A, KMT2D,
KPTN, KRAS, LETM1, LIFR, LIG4, LIMK1, LMNA, LRP2, LRP4, LZTFL1, MAN1B1, MAP2K1, MAP2K2, MAPK1, MASP1, MCPH1, MECP2, MED12, MEF2C, MEGF8, MGAT2, MKKS, MKS1, MOGS, MPST,
MVK, MYCN, MYH3, NAA10, NBN, NDN, NECTIN1, NELFA, NF1, NFIX, NOTCH2, NPHP1, NRAS, NSD1, NSD2, NSDHL, NSUN2, OCRL, OFD1, ORC1, PAFAH1B1, PALB2, PAX3, PCNT, PEX1,
PEX10, PEX11B, PEX12, PEX13, PEX14, PEX16, PEX19, PEX2, PEX26, PEX3, PEX5, PEX6, PEX7, PGAP3, PHF6, PHOX2B, PIEZO2, PIGA, PIGL, PIGO, PIGV, PIK3CA, PIK3R2, POLR1C, POLR1D,
PQBP1, PRRX1, PTCH1, PTEN, PTPN11, PYCR1, RAB18, RAB3GAP2, RAB40AL, RAD51C, RAF1, RAI1, RAPSN, RBBP8, RBM10, RBPJ, RECQL4, RET, RFC2, RIN2, RIPK4, RIT1, RNF135, RNU4ATAC, ROR2,
RPS19, RPS6KA3, SALL1, SALL4, SATB2, SC5D, SCARF2, SDCCAG8, SEMA3E, SEMA5A, SEPTIN9, SETD5, SF3B4, SH3PXD2B, SIM1, SKI, SKIC3, SLC16A2, SLC2A10, SLC39A13, SLCO5A1, SLX4, SMAD4, SMARCA2, SMOC1,
SNAP29, SNRPN, SOS1, SOX9, SPRED1, STAC3, STRA6, SULF1, SZT2, TBL2, TBX1, TBX15, TBX6, TCF4, TCOF1, TFAP2A, TFAP2B, TGFB2, THOC6, TMCO1, TMEM237, TNNI2, TNNT3, TP63, TPM2,
TRIM32, TTC8, TWIST2, UBE2A, UBE3B, UFD1, UMPS, UQCC2, VIPAS39, VPS13B, VPS33B, WASHC5, WDPCP, WDR35, WNT5A, YWHAE, ZBTB20, ZC4H2, ZEB2, ZIC2, ZMPSTE24
